Nuclear receptors meta pathway
Homo sapiens, Harmonizome dataset WikiPathways Pathways 2024

Link: https://www.wikipathways.org/pathways/WP2882.html
Set type: pathway
Association: protein-pathway associations from curated pathways
Measurement: association by literature curation

Genes (314):
ABCB1, ABCB11, ABCB4, ABCC2, ABCC3, ABCC4, ABCC5, ABCG5, ABCG8, ABHD2, ACAA1, ACADM, ACKR3, ACOX1, ADGRF4, ADH7, AGER, AHR, AHRR, AIP, AKAP13, ALAS1, ALDH3A1, ALOX5AP, AMIGO2,
ANGPTL4, ANKRD1, APOA1, APOA2, APOA5, APOC3, ARL5B, ARNT, B3GNT5, BAAT, BAX, BHLHE40, BIRC2, BIRC3, BLVRB, CAP2, CAVIN2, CBR1, CBR3, CCL2, CCL20, CCND1, CDC37, CDC42EP3, CDK1,
CDK4, CDKN1B, CDKN1C, CES1, CES2, CES3, CES4A, CES5A, CPEB4, CPT1A, CPT2, CUL1, CYP1A1, CYP1A2, CYP1B1, CYP2A6, CYP2B6, CYP2C19, CYP2C9, CYP3A4, CYP3A5, CYP3A7, CYP4A11, CYP4F12, CYP7A1,
CYP8B1, DBI, DNAJB1, DNAJC15, DNAJC7, DNER, EDN2, EGFR, EGR1, EHHADH, ENC1, EP300, EPB41L4B, EPHA2, EPHA3, ESR1, ETNK2, FABP1, FASN, FGD4, FGF13, FGF19, FGFBP1, FKBP5, FOXO1,
FTH1, FTL, G6PD, GADD45B, GCC1, GCLC, GCLM, GGT1, GPAM, GPR153, GPX2, GPX3, GSR, GSTA1, GSTA2, GSTA3, GSTA4, GSTA5, GSTM1, GSTM2, GSTM3, GSTM4, GSTM5, GSTP1, GSTT2,
HBEGF, HES1, HGF, HMOX1, HSP90AA1, HSP90AB1, HSPA1A, IFNG, IGFBP1, IL11, IL12A, IL12B, IL17B, IL1B, IL2, IP6K3, IRS2, JUN, JUNB, JUND, KAT2B, KEAP1, KLK15, KTN1, LRRC8A,
MAFF, MAFG, ME1, MFGE8, MGST1, MGST2, MGST3, MYC, MYOF, NAV3, NCOA1, NCOA2, NCOA3, NCOA6, NFE2L2, NFKB2, NQO1, NR0B2, NR1H3, NR1H4, NR1I2, NR1I3, NR3C1, NRG1, NRIP1,
PCK1, PDE4B, PDGFB, PDK4, PGD, PLK2, PLTP, PMP2, POLK, POU5F1, PPARA, PPARD, PPARGC1A, PPP1R14C, PRDX1, PRDX6, PRRG4, PSMC5, PTGES3, PTGR1, PTGS2, PTPA, RGS2, RXRA, S100P,
SCD, SCNN1A, SCP2, SEC14L1, SERPINA1, SERPINB2, SERPINB9, SERTAD2, SLC10A1, SLC19A2, SLC26A2, SLC27A1, SLC27A5, SLC2A1, SLC2A10, SLC2A11, SLC2A12, SLC2A13, SLC2A14, SLC2A2, SLC2A3, SLC2A4, SLC2A5, SLC2A6, SLC2A7,
SLC2A8, SLC2A9, SLC39A1, SLC39A10, SLC39A11, SLC39A12, SLC39A13, SLC39A14, SLC39A2, SLC39A3, SLC39A4, SLC39A5, SLC39A6, SLC39A7, SLC39A8, SLC39A9, SLC5A1, SLC5A10, SLC5A11, SLC5A12, SLC5A2, SLC5A3, SLC5A4, SLC5A5, SLC5A6,
SLC5A7, SLC5A8, SLC5A9, SLC6A1, SLC6A11, SLC6A13, SLC6A14, SLC6A15, SLC6A16, SLC6A17, SLC6A18, SLC6A19, SLC6A2, SLC6A20, SLC6A3, SLC6A4, SLC6A5, SLC6A6, SLC6A7, SLC6A8, SLC6A9, SLC7A11, SLC7A5, SLCO1B1, SLCO2B1,
SMARCA1, SMC1A, SNAI2, SOD3, SP1, SPINK13, SPRY1, SQSTM1, SRC, SREBF1, SRGN, SRPX2, SRXN1, STAT3, STOM, SULT1A1, SULT2A1, TGFA, TGFB1, TGFB2, TGFBR2, TGFBR3, THBD, TNF, TNFAIP3,
TNS4, TSC22D3, TXN, TXNRD1, TXNRD3, UGT1A1, UGT1A4, UGT1A6, UGT1A7, UGT1A9, UGT2B4, UGT2B7, VDR, ZIC2
